Organism: Homo sapiens
Source: DisGeNET, all sources
Class: Congenital Abnormality

Score 0.3 or more (4):
RDH5, RLBP1, RHO, PRPH2

Score 0.1 to 0.3 (1):
- MFRP (membrane frizzled-related protein)

Score below 0.1, mostly text-mined (4):
RPE65, ERG, KCNMA1, RDH12

Disease: Fundus Albipunctatus
UMLS: C0311338
